Relations of Homo sapiens RGPD8 in curated interaction databases, through Pathway Commons

RGPD8 interacts with ACTR3 (BioGRID) [PMID 34079125]; AKIRIN2 (IntAct/BioGRID) [PMID 28514442, 33961781]; AMZ1 (BioGRID) [PMID 33961781]; ANAPC2 (BioGRID) [PMID 34079125]; BICD2 (BioGRID) [PMID 33961781]; BTF3 (BioGRID) [PMID 33644029]; CCDC74A (BioGRID) [PMID 33961781]; CCDC92 (BioGRID) [PMID 33961781]; CENPS (BioGRID) [PMID 33961781]; CUL3 (BioGRID) [PMID 35563538]; DISC1 (BioGRID) [PMID 33961781]; EEF1AKMT2 (BioGRID) [PMID 33961781]; ESRP1 (IntAct/BioGRID) [PMID 28514442, 33961781]; EVI5 (BioGRID) [PMID 33961781]; FAM136A (IntAct/BioGRID) [PMID 28514442, 33961781]; FGFR1OP2 (BioGRID) [PMID 33961781]; HSPB8 (BioGRID) [PMID 33961781]; IER2 (IntAct/BioGRID) [PMID 26186194, 28514442, 33961781]; IFI16 (BioGRID) [PMID 25693804]; INF2 (BioGRID) [PMID 33961781]; INSYN1 (BioGRID) [PMID 33961781]; KIF20A (BioGRID) [PMID 31586073]; KLC3 (BioGRID) [PMID 33961781]; KPNA2 (BioGRID) [PMID 33961781]; KPNB1 (IntAct/BioGRID) [PMID 26496610].
RGPD8 interacts with LGALS3BP (IntAct/BioGRID) [PMID 28514442, 33961781]; LY86 (BioGRID) [PMID 33961781]; MCM2 (BioGRID) [PMID 25963833]; MIA2 (IntAct/BioGRID) [PMID 28514442, 33961781]; MIB1 (BioGRID) [PMID 31462741]; MLLT6 (IntAct/BioGRID) [PMID 28514442, 33961781]; MYCBP2 (IntAct/BioGRID) [PMID 21653829]; NEDD9 (IntAct) [PMID 20360068]; NEK4 (IntAct/BioGRID) [PMID 25798074]; NEMP1 (IntAct/BioGRID) [PMID 28514442, 33961781]; NPAS1 (BioGRID) [PMID 33961781]; NPIPB6 (BioGRID) [PMID 33961781]; NUP107 (IntAct/BioGRID) [PMID 26496610]; NUP153 (IntAct/BioGRID) [PMID 26496610]; NUP43 (BioGRID) [PMID 33961781]; NUP50 (BioGRID) [PMID 33961781]; NUP62 (BioGRID) [PMID 33961781]; NXF2 (IntAct/BioGRID) [PMID 28514442, 33961781]; NXF2B (IntAct/BioGRID) [PMID 28514442, 33961781]; PMF1 (IntAct/BioGRID) [PMID 28514442, 33961781]; PSMC5 (IntAct/BioGRID) [PMID 28514442, 33961781]; PSMD10 (BioGRID) [PMID 33961781]; PSMD13 (BioGRID) [PMID 33961781]; PSMD2 (BioGRID) [PMID 33961781]; PTPN1 (BioGRID) [PMID 32877691].
RGPD8 interacts with RAN (IntAct/BioGRID) [PMID 28514442, 33961781, 35271311]; RCC1 (IntAct/BioGRID) [PMID 26186194, 28514442, 33961781]; RGPD1 (BioGRID) [PMID 33961781]; RGPD2 (BioGRID) [PMID 33961781]; RICTOR (BioGRID) [PMID 35973513]; RPS24 (BioGRID) [PMID 33961781]; S100A2 (BioGRID) [PMID 33961781]; SASS6 (BioGRID) [PMID 34079125]; SIRT6 (BioGRID) [PMID 33961781]; SOX5 (BioGRID) [PMID 33961781]; TRAF3IP3 (IntAct/BioGRID) [PMID 28514442, 33961781]; TSKS (IntAct/BioGRID) [PMID 28514442, 33961781]; TSNAX (IntAct/BioGRID) [PMID 26186194, 28514442, 33961781]; UBE2I (IntAct/BioGRID) [PMID 26496610]; UBXN6 (BioGRID) [PMID 33961781]; UCHL5 (IntAct/BioGRID) [PMID 26186194, 28514442, 33961781]; USP7 (BioGRID) [PMID 36243803]; XPO1 (BioGRID) [PMID 35271311].